# Chronic Thyroiditis

Organism: Rattus norvegicus
Source: Rat Genome Database disease ontology annotations
Evidence codes: ISO sequence orthology

Genes annotated directly (1):
- Ifng (interferon gamma): susceptibility, ISO PMID:16970687

Further genes annotated to more specific terms (21):
- Bank1 (B-cell scaffold protein with ankyrin repeats 1)
- C1s (complement C1s)
- Cat (catalase)
- Cd40 (CD40 molecule)
- Cd40lg (CD40 ligand)
- Ctla4 (cytotoxic T-lymphocyte-associated protein 4)
- Fas (Fas cell surface death receptor)
- Hspd1 (heat shock protein family D (Hsp60) member 1)
- Icam1 (intercellular adhesion molecule 1)
- Il6 (interleukin 6)
- Il6r (interleukin 6 receptor)
- Mbl2 (mannose binding lectin 2)
- Psmb9 (proteasome 20S subunit beta 9)
- Ptpn22 (protein tyrosine phosphatase, non-receptor type 22)
- RT1-Ba (RT1 class II, locus Ba)
- RT1-Bb (RT1 class II, locus Bb)
- RT1-Db1 (RT1 class II, locus Db1)
- Tg (thyroglobulin)
- Tnfrsf8 (TNF receptor superfamily member 8)
- Tnfsf8 (TNF superfamily member 8)
- Tshr (thyroid stimulating hormone receptor)

Identifier: DOID:9008207
Parent terms: is a thyroiditis
Child terms with annotated genes: Hashimoto Disease (22)
